Organism: Homo sapiens
Source: ChEA3, ENCODE ChIP-seq library
Content: genes bound by the factor in one ENCODE ChIP-seq experiment

Putative targets (1063):
AAGAB, AAMP, ABCB8, ABCD2, ABT1, ACCS, ACOX1, ACTR6, ADAT1, ADCK1, ADGRG5, ADPRS, AGA, AGK, AK2, AKR1B15, ALCAM, ALG1, ALG10, ALG10B, ALKBH1, AMDHD2, ANAPC16, ANAPC2, ANGPTL6,
ANKMY2, AP1G1, AP2S1, AP3M1, AP5M1, APBB1IP, APBB3, APEX1, API5, APOBEC3D, APOBEC3F, AQR, ARF4, ARFGAP2, ARFRP1, ARHGAP30, ARHGDIB, ARL6IP6, ARL8B, ARMC1, ARPC4, ARPC4-TTLL3, ARSG, ARSK, ASPM,
ATAD3B, ATAD5, ATG12, ATG14, ATIC, ATP2C1, ATP5MG, ATP5MK, ATP6V1E1, ATP6V1G1, ATP6V1G2, ATP6V1H, ATPSCKMT, AURKAIP1, BANK1, BAX, BBS1, BBS10, BCCIP, BCS1L, BET1L, BFAR, BLOC1S3, BMS1P4, BNIP1,
BPGM, BPNT1, BRAT1, BRF2, BSCL2, BTD, BUB3, BUD31, BYSL, C1D, CAGE1, CALM2, CAPNS1, CASC3, CASP8, CCAR2, CCDC121, CCDC137, CCDC163, CCDC191, CCDC25, CCDC43, CCDC47, CCDC51, CCDC86,
CCDC9, CCDC97, CCL5, CCNA2, CCNB1IP1, CCNT1, CCR1, CCT3, CCT4, CCT6B, CD101, CD28, CD55, CD68, CD69, CD86, CDC123, CDC14A, CDC23, CDC73, CDCA2, CDCA5, CDK11A, CDK11B, CDK12,
CDK5RAP1, CDK7, CEBPZ, CENPK, CENPL, CENPQ, CENPW, CEP120, CEP152, CEP295, CEP57, CEP63, CFP, CHAC2, CHCHD2, CHCHD5, CHCHD7, CHD2, CHEK2, CIAO3, CIP2A, CLASP1, CLCN6, CLCN7, CLEC16A,
CLEC17A, CLEC2D, CLEC7A, CLNS1A, CNOT7, COASY, COG3, COG8, COMMD4, COMMD6, COMMD9, COPB2, COPS2, COX10, COXFA4, CPSF2, CRBN, CREBL2, CREM, CRLF2, CRYZ, CTDSPL2, CTNNBL1, CTNND1, CTNS,
CTSC, CUL2, CWC22, CWF19L2, CXCR3, CYCS, CYSLTR1, CYTOR, DAGLB, DARS2, DBF4B, DBI, DBNL, DBT, DCAF1, DCAF16, DCDC1, DCK, DCP1A, DCPS, DDX18, DDX19A, DDX20, DDX23, DDX51,
DDX59, DENND4A, DFFA, DGUOK, DHDDS, DHX35, DHX8, DIAPH3, DLAT, DMAP1, DNAAF10, DNAJC19, DNAJC24, DNAJC8, DNASE2, DNTTIP2, DPH5, DPM3, DR1, DRG2, DROSHA, DSTYK, DUS2, DVL2, DXO,
DYM, DYNC2I2, EAF1, EARS2, ECD, EDC4, EFCAB7, EIF1, EIF1AD, EIF2A, EIF2B3, EIF3A, EIF3D, EIF3E, EIF3G, EIF4E2, EIF4G2, ELAC2, EMC1, EMC3, ENTR1, ENY2, EPG5, EPRS1, ERH,
ERLIN2, ERV3-1, ESF1, ESPL1, ETF1, EVI2A, EVI2B, EXO1, EXOC5, FAHD1, FAM111A, FAM149B1, FAM167A, FAM185A, FAM3C, FANCD2, FANCM, FAS, FASTK, FASTKD4, FBN1, FBXO24, FBXO28, FBXO38, FBXW2,
FCMR, FDPS, FEM1B, FGD2, FKBP3, FLAD1, FLI1, FNBP4, FNDC3B, FOS, FOXRED1, FPGT, FPGT-TNNI3K, FRA10AC1, FSCN1, FUBP1, GAPDH, GAR1, GART, GATB, GBA1, GBF1, GCDH, GET3, GFM1,
GFM2, GGCX, GLB1L, GLCCI1, GLIPR1, GLOD4, GLYCTK, GMFB, GNG5, GNGT2, GNPTG, GOLGA1, GOLGA4, GPALPP1, GPAM, GPATCH2, GPER1, GPR55, GPR84, GPRASP3, GRPEL2, GTF2B, GTF2H2, GTF2IRD2, GTF3C5,
GTPBP10, H2AC13, H2AC20, H2AX, H2AZ1, H2BC11, H2BC26, H2BC4, H2BC8, H4C8, HACL1, HAGH, HARBI1, HARS1, HARS2, HASPIN, HAX1, HDAC1, HEATR1, HEATR5A, HELQ, HERC1, HES1, HIBADH, HINT3,
HLA-DRB5, HMG20A, HMSD, HNRNPA1L2, HNRNPH2, HNRNPH3, HNRNPM, HPS1, HPS5, HSD17B11, HSD17B7, HSPBAP1, HSPD1, HUS1, IARS1, ICAM1, ICAM4, IDH3B, IFRD2, IFT20, IFT80, IGFLR1, IKBKB, IL12RB1, IL18BP,
IL2RB, IL2RG, INAFM1, ING3, INO80B, INO80B-WBP1, INPP5K, INTS12, INTS5, IPO11, IPO4, IPPK, IQCH, ISG15, ISG20, ITFG1, ITFG2, ITGB3BP, JCHAIN, JPT1, JPX, JUNB, KARS1, KAT5, KAT7,
KAT8, KBTBD4, KBTBD6, KCTD10, KCTD5, KDM1A, KDM3B, KDM5C, KIF11, KIF20B, KLHL12, KLHL20, KLHL28, KLHL6, KRR1, KSR1, LAMTOR1, LAMTOR3, LARP4, LARS1, LATS1, LAX1, LEMD3, LEO1, LETMD1,
LINC00515, LINS1, LLPH, LNPK, LONP1, LRIF1, LRR1, LRRC40, LSG1, LSM3, LSM6, LSP1, LTN1, LTV1, LUC7L3, LY9, LYPLA2, LYRM2, LYRM4, LZTFL1, M6PR, MAD2L1, MAGOHB, MAP1LC3B2, MAP3K7,
MAP3K8, MAPKBP1, MARCHF8, MARS1, MASTL, MATR3, MCAT, MCM3, MCM8, MCOLN1, MDH1, MED1, MED15, MED18, MED20, MED23, MED4, MEF2A, METTL4, METTL6, MFAP1, MFSD1, MGAT2, MIPEP, MIR1539,
MIR3124, MIR365A, MIR3917, MIR3928, MIR4521, MIR4638, MIR4674, MIR611, MIS18BP1, MITD1, MKRN2, MMACHC, MMUT, MNAT1, MOB1A, MOCS3, MOV10, MPHOSPH10, MRFAP1, MRFAP1L1, MRM3, MRPL13, MRPL17, MRPL28, MRPL30,
MRPL39, MRPL44, MRPL45, MRPL46, MRPL47, MRPL9, MRPS10, MRPS11, MRPS15, MRPS16, MRPS27, MRPS31, MRTO4, MTBP, MTDH, MTERF1, MTF2, MTHFR, MTR, MTRF1L, MUL1, MYL6, N4BP2L2, NAA38, NABP1,
NAF1, NAGK, NAGPA, NAIF1, NAPA, NCAPH, NCBP1, NCDN, NCF1, NCOA3, NCOA5, NCOR1, NDC80, NDOR1, NDST2, NDUFA10, NDUFA2, NDUFA9, NDUFAF1, NDUFAF4, NDUFB1, NDUFB3, NDUFB6, NDUFS3, NECAP2,
NEK1, NEURL2, NFKB1, NFKBIA, NFKBIL1, NFX1, NHLRC3, NIBAN3, NIF3L1, NKAP, NKAPP1, NMI, NMT1, NOA1, NOC3L, NOC4L, NOL10, NOL7, NOL8, NOLC1, NOP10, NOP58, NRDC, NSMCE2, NSUN5P2,
NSUN6, NUDT9, NUFIP1, NUP107, NUP133, NUP43, NUSAP1, OGA, OGFOD2, OGG1, OIP5-AS1, OPA1, OSGEP, OTUD7B, P2RY11, P4HTM, PABPC1, PAFAH1B3, PAFAH2, PAN2, PARG, PARK7, PARL, PDCD11, PDCD1LG2,
PDCD6IP, PDSS1, PDSS2, PDXDC1, PEBP1, PEX26, PFDN4, PFKM, PI4KA, PI4KB, PIGG, PIGL, PIM2, PIP4K2B, PJA2, PKIA, PKIB, PLEK, PLEKHM3, PLK4, PMCH, PMM2, PMPCA, PMVK, PNPT1,
PNRC2, POC1A, POFUT3, POLB, POLD4, POLDIP2, POLE3, POLK, POLR1B, POLR1C, POLR3C, PON2, PPCS, PPID, PPIH, PPIL4, PPP1R13L, PPP1R8, PPP2R3B, PPP6C, PPWD1, PRIM2, PRKAG1, PRKRIP1, PRMT3,
PRMT7, PRPF31, PSMA4, PSMB6, PSMB7, PSMB8, PSMD12, PSMD13, PSMD8, PSMD9, PSME3, PTMA, PTRH2, PUF60, PUM3, PUS1, PUS3, PYCR2, PYM1, QTRT1, RAB8A, RABGGTA, RABGGTB, RAD18, RAD50,
RAD52, RANBP10, RARS1, RBM14, RBM14-RBM4, RBM22, RC3H2, REC8, REL-DT, REXO4, RFC3, RFX5, RFXANK, RGL2, RGS1, RGS14, RGS5, RHEBL1, RIF1, RIGI, RILPL2, RINT1, RMND1, RNASE6, RNASEK,
RNF121, RNF185, RNF216, RNF43, RNF7, RNFT2, RNU11, RNU12, RPAIN, RPF1, RPL13, RPL13A, RPL13AP5, RPL18, RPL21, RPL21P28, RPL26, RPL27, RPL29, RPL3, RPL31, RPL32, RPL34, RPL35, RPL36AL,
RPL37, RPL37A, RPL38, RPL4, RPL7, RPL7L1, RPL9, RPS10, RPS10-NUDT3, RPS14, RPS15, RPS16, RPS2, RPS23, RPS25, RPS26, RPS27, RPS28, RPS6, RPS6KC1, RPS7, RPS8, RPS9, RPSA, RPTOR,
RRAGA, RRM1, RRN3P2, RRP12, RRP15, RRS1, RSBN1, RSF1, RSRC1, RUNX3, RWDD1, SAAL1, SACK1D, SART3, SASS6, SC5D, SCAMP3, SCARNA2, SCYL3, SDF2, SDHC, SEC11C, SEC22B, SEC61B, SECISBP2,
SELPLG, SENP1, SEPTIN2, SF3A3, SFSWAP, SFT2D1, SFT2D3, SGO1, SGO2, SIDT1, SIGLEC14, SIGLEC5, SIRT6, SKIC3, SLC12A2-DT, SLC1A4, SLC25A36, SLC25A38, SLC25A51, SLC25A53, SLC2A5, SLC30A6, SLC30A7, SLC35E2A, SLC35E2B,
SLC35F5, SLC36A1, SLC38A7, SLC39A11, SLC39A9, SLC60A2, SLC7A6OS, SLIRP, SLU7, SMARCAL1, SMARCD2, SMC4, SMCR8, SMG8, SMN1, SMN2, SMU1, SNAP29, SNAPC3, SNHG15, SNHG4, SNHG5, SNHG9, SNIP1, SNORD25,
SNRNP200, SNRPB2, SNX14, SNX3, SP100, SP140L, SPATA4, SPTLC2, SREK1IP1, SRFBP1, SRP19, SRPRA, SRSF1, SRSF10, SRSF11, SRSF3, SSBP1, SSNA1, SSR1, SSR3, SSU72, STAG2, STAG3L2, STAG3L3, STAP1,
STK16, STK17B, STK38L, STMN1, STOML2, STRADA, STX18, STX18-AS1, STYXL1, SUB1, SUCLG1, SUGT1, SUMF2, SUPT5H, SURF6, SYF2, SYNRG, TADA1, TAF13, TAF15, TAF5, TANK, TAPBPL, TBC1D15, TBC1D7,
TBCB, TCEA1, TCERG1, TCF12, TCTN3, TDG, TERF2IP, TEX9, TFAM, TGOLN2, TGS1, THAP7, THAP9, THOC1, THRAP3, THSD1P1, THUMPD3, TICAM1, TICAM2, TIGD1, TIMMDC1, TIPARP, TLR6, TLR9, TMC8,
TMCO1, TMED1, TMED2, TMEM116, TMEM123, TMEM126A, TMEM138, TMEM14B, TMEM161B, TMEM167A, TMEM179B, TMEM18, TMEM203, TMEM208, TMEM222, TMEM41A, TMEM41B, TMEM60, TMEM68, TMX2, TMX2-CTNND1, TNFAIP1, TNFRSF10B, TNFSF4, TOMM20,
TOMM22, TOMM6, TOMM70, TOP2A, TOX4, TPD52L2, TPP1, TPRKB, TPT1, TRAIP, TRAPPC2L, TRIAP1, TRIB1, TRMT1, TRMT10C, TRMT11, TRMT112, TRMT6, TRMT61B, TRNAU1AP, TSC22D4, TSEN15, TSLIG3B, TSPAN31, TTC17,
TTC31, TTC32, TTC33, TTK, TUBB4B, TUFM, TXN2, TXNDC12, TXNIP, U2SURP, UBA1, UBA52, UBA6-DT, UBAC2-AS1, UBE2C, UBL5, UBQLN1, UBXN8, UCKL1, UEVLD, UFL1, UFM1, UFSP2, UNC50, UPP1,
UQCRQ, UROD, USE1, USO1, USP16, USP21, USPL1, UTP11, UTP23, VASP, VCPIP1, VCPKMT, VIRMA, VMA12, VMP1, VPS11, VPS25, VPS33A, VPS37A, VPS50, VTI1A, VTRNA1-2, WAS, WASHC2EP, WASHC4,
WASHC5, WASL, WDPCP, WDR24, WDR33, WDR53, WDR55, WDR5B, WDR6, WDR70, WDR83OS, WDR89, XAB2, XPC, XRCC4, XRN1, XTBD1, YIPF2, YJU2, YTHDC1, YTHDF2, YTHDF3, ZBED11, ZBP1, ZBTB11,
ZBTB32, ZBTB37, ZBTB6, ZC3H10, ZC3H12D, ZC3H13, ZC3H6, ZC3HC1, ZCCHC4, ZFP1, ZFP69B, ZFPL1, ZKSCAN4, ZMAT2, ZMPSTE24, ZNF142, ZNF148, ZNF212, ZNF26, ZNF292, ZNF3, ZNF408, ZNF451, ZNF507, ZNF564,
ZNF576, ZNF599, ZNF644, ZNF689, ZNF76, ZNF785, ZNF786, ZNF830, ZNHIT2, ZNHIT6, ZRANB2, ZRANB3, ZSCAN30

Experiment (factor, cell type, genome): NFIC GM12878 HG19
